GO term: spindle organization
Species: Nakaseomyces glabratus CBS 138
Database: Gene Ontology annotations
Description: A process that is carried out at the cellular level which results in the assembly, arrangement of constituent parts, or disassembly of the spindle, the array of microtubules and associated molecules that forms between opposite poles of a eukaryotic cell during DNA segregation and serves to move the duplicated chromosomes apart.
Identifier: GO:0007051
Synonyms: spindle organisation
Parent terms: is a microtubule cytoskeleton organization; is a cell cycle process
Child terms with annotated genes: meiotic spindle organization (3); mitotic spindle organization (7); microtubule anchoring at spindle pole body (2); spindle assembly (7); spindle elongation (4)
Aspect: biological process
Evidence codes: IEA electronic annotation

Genes annotated directly (1):
- CAGL0M07898g: acts upstream of or within, IEA

Further genes annotated to more specific terms (8):
CAGL0C02453g, CAGL0I02464g, CAGL0I07029g, CAGL0J08888g, CAGL0K08954g, CAGL0L04136g, KAR3, VIP1
